GO term: endothelial cell proliferation
Species: Arabidopsis thaliana
Database: Gene Ontology annotations
Description: The multiplication or reproduction of endothelial cells, resulting in the expansion of a cell population. Endothelial cells are thin flattened cells which line the inside surfaces of body cavities, blood vessels, and lymph vessels, making up the endothelium.
Identifier: GO:0001935
Parent terms: is a epithelial cell proliferation
Aspect: biological process
Evidence codes: IMP mutant phenotype

Genes annotated directly (1):
- MYB56 (myb domain protein 56): involved in, IMP PMID:23911125
